CAPN5 (Homo sapiens): relations recorded in MSigDB transcription factor motif sets

CAPN5 has its expression controlled by GTF2A1; GTF2A2; NHLH1; PAX4; SP1.